# protein quality control for misfolded or incompletely synthesized proteins

Organism: Xenopus laevis
Source: Gene Ontology annotations
Aspect: biological process
Evidence codes: IEA electronic annotation; ISS sequence or structural similarity

The chemical reactions and pathways resulting in the breakdown of misfolded or attenuated proteins.

Genes annotated directly (3):
- fbxl17.L (F-box and leucine-rich repeat protein 17 L homeolog): acts upstream of or within, ISS
- lonp1.L (lon peptidase 1, mitochondrial L homeolog): acts upstream of or within, IEA
- lonp2.L (lon peptidase 2, peroxisomal L homeolog): acts upstream of or within, IEA

Identifier: GO:0006515
Synonyms: degradation of misfolded or incompletely synthesized proteins; misfolded or incompletely synthesized protein breakdown; misfolded or incompletely synthesized protein catabolic process; misfolded or incompletely synthesized protein catabolism; misfolded or incompletely synthesized protein degradation; protein quality control (PQC)
Parent terms: is a protein catabolic process
